Phenotype: abnormal linear element morphology
Species: Schizosaccharomyces pombe
Database: PomBase single-locus phenotype annotations
Description: A physical cellular phenotype in which the size, shape, or structure of linear elements is abnormal.
Identifier: FYPO:0004585
Parent terms: is a abnormal subcellular component

Genes whose perturbation gives this phenotype (10):
- mug20 (protein mug20): mug20delta (deletion, microscopy) PMID:23395004
- rec25 (meiotic recombination protein Rec25): rec25delta (deletion, microscopy) PMID:23395004
- rec8 (meiotic cohesin complex kleisin subunit Rec8): rec8delta (deletion, microscopy) PMID:25579976; rec8delta (deletion, microscopy) PMID:15226405; rec8delta (deletion, microscopy) PMID:12665553; 1 more
- meu13 (TBPIP family protein): meu13delta (deletion, microscopy) PMID:12665553
- rec12 (DNA topoisomerase type II (DSB-forming) Rec12/Spo11): rec12delta (deletion, microscopy) PMID:12665553
- rec10 (meiotic recombination protein Rec10): rec10-109 (amino_acid_mutation, Not assayed or wild type, microscopy) PMID:15226405; rec10delta (deletion, microscopy) PMID:23395004
- rec11 (meiotic cohesin complex STAG protein Rec11): rec11delta (deletion, microscopy) PMID:25579976; rec11delta (deletion, microscopy) PMID:12665553; rec11-5A (amino_acid_mutation, Not assayed or wild type, microscopy) PMID:25579976; 1 more
- rec14 (Ski complex WD repeat subunit Ski8): rec14delta (deletion, microscopy) PMID:12665553
- rec27 (meiotic recombination protein Rec27): rec27delta (deletion, microscopy) PMID:23395004
- msh2 (DNA mismatch repair protein): msh2::his3 (disruption, microscopy) PMID:9858548
